Gene list: Cdk9 Inhibitor II TTD 00002745
Species: Homo sapiens
Database: Enrichr library DSigDB
Set type: genes related to a drug: targets, kinase assay hits, perturbation signatures and literature links
Resource: http://tanlab.ucdenver.edu/DSigDB/DSigDBv1.0/

Genes (21):
- ABL1 (ABL proto-oncogene 1, non-receptor tyrosine kinase)
- ABL2 (ABL proto-oncogene 2, non-receptor tyrosine kinase)
- AKT1 (AKT serine/threonine kinase 1)
- AKT2 (AKT serine/threonine kinase 2)
- AKT3 (AKT serine/threonine kinase 3)
- CCNA2 (cyclin A2)
- CCND1 (cyclin D1)
- CCNE1 (cyclin E1)
- CDK2 (cyclin dependent kinase 2)
- CDK4 (cyclin dependent kinase 4)
- CDK7 (cyclin dependent kinase 7)
- CDK9 (cyclin dependent kinase 9)
- CHEK1 (checkpoint kinase 1)
- CSNK2A1 (casein kinase 2 alpha 1)
- GSK3B (glycogen synthase kinase 3 beta)
- MAPK1 (mitogen-activated protein kinase 1)
- MAPK14 (mitogen-activated protein kinase 14)
- PCNA (proliferating cell nuclear antigen)
- PRKACA (protein kinase cAMP-activated catalytic subunit alpha)
- PRKAR2B (protein kinase cAMP-dependent type II regulatory subunit beta)
- RPS6KB1 (ribosomal protein S6 kinase B1)
